# Bubonic plague

Organism: Homo sapiens
Source: Enrichr library Rare Diseases GeneRIF ARCHS4 Predictions
Set type: genes associated with a disease
Resource: https://www.ncbi.nlm.nih.gov/gene/about-generif

Genes (200):
ACOD1, ACSL1, ADA2, ADAM8, ADGRE2, ADORA2A, AMPD3, AOAH, AP5B1, APOBR, APOL6, AQP9, ARAP1, ARHGAP27, ARHGAP31, ARRB2, BCL3, BCL6, C5AR1, CASP4, CASP5, CCL3L3, CCR1, CCR5, CCRL2,
CD14, CD163, CD274, CD4, CD40, CD68, CEBPB, CHST15, CLEC4E, CMPK2, CREG1, CSF2RB, CTSS, CTSZ, CXCL16, CXCL3, CYTH4, DDX60L, DHX58, DTX3L, EFHD2, EHD1, ELF4, ELL, EMILIN2,
EPSTI1, FCER1G, FCGRT, FGR, FLVCR2, FMNL1, FOSL2, GBP1, GBP2, GK, GPR132, GPR84, GRAMD1A, GRN, HCAR2, HCK, HELZ2, HK3, HLA-A, HLA-B, HLA-E, ICAM1, IER3, IFIH1, IFIT2,
IFIT3, IFNGR2, IL10, IL10RA, IL13RA1, IL15RA, IL1B, IL1RN, IL27, IL6R, IRAK2, IRF1, IRF7, IRF9, ISG20, ITGAX, ITM2B, KMO, LACTB, LAPTM5, LCP2, LGALS9, LILRA3, LILRA6, LILRB1,
LILRB2, LILRB3, LILRB4, LITAF, LRRC25, LYN, MAN2B1, MAPK13, MGAT1, MMP19, MOB3C, MPEG1, MSC, MX2, N4BP1, NAMPT, NCF2, NFAM1, NFKB1, NFKB2, NFKBIE, NINJ1, NIPAL4, NOD2, NPL,
OAS1, OAS2, OASL, OGFR, OSCAR, PARP12, PARP14, PFKFB3, PIK3AP1, PIK3R5, PILRA, PIM3, PLAUR, PLEKHO2, PPP1R18, PRKCD, PSAP, PTAFR, PTGS2, RAB7B, RASSF5, RELB, RHOG, RIPK1, RNF149,
RNF19B, RSAD2, SBNO2, SECTM1, SERPINB2, SIGLEC1, SIGLEC9, SIRPA, SLAMF7, SLC15A3, SLC2A6, SLC43A2, SLC7A7, SOCS1, SOCS3, SOD2, SPHK1, SPI1, SQOR, SRC, STAT6, STX11, STXBP2, SUSD6, TAP1,
TCIRG1, THEMIS2, TICAM1, TLR2, TLR4, TLR8, TMBIM1, TMEM127, TNF, TNFAIP2, TNFAIP8, TNFRSF14, TNFRSF1B, TNFSF10, TNIP1, TOM1, TRAF1, TRIM25, TYMP, TYROBP, UNC93B1, VASP, VAV1, ZC3H12A, ZNFX1
